# poly(A) RNA polymerase activity

Organism: Homo sapiens
Source: Harmonizome dataset GO Molecular Function Annotations 2023
Set type: molecular function
Association: gene-molecular function associations from curated gene annotations
Measurement: association by literature curation

Genes (12):
- MTPAP (mitochondrial poly(A) polymerase)
- TENT5B (terminal nucleotidyltransferase 5B)
- TENT4A (terminal nucleotidyltransferase 4A)
- TENT5A (terminal nucleotidyltransferase 5A)
- TENT5C (terminal nucleotidyltransferase 5C)
- TUT1 (terminal uridylyl transferase 1, U6 snRNA-specific)
- TENT4B (terminal nucleotidyltransferase 4B)
- TENT2 (terminal nucleotidyltransferase 2)
- PAPOLG (poly(A) polymerase gamma)
- PAPOLB (poly(A) polymerase beta)
- PAPOLA (poly(A) polymerase alpha)
- TENT5D (terminal nucleotidyltransferase 5D)

Link: http://amigo.geneontology.org/amigo/term/GO:1990817
